Disease: primary ciliary dyskinesia 48
Species: Caenorhabditis elegans
Database: Alliance of Genome Resources disease annotations
Description: A primary ciliary dyskinesia characterized by recurrent upper and lower respiratory infections due to impaired ciliary movement and clearance, resulting from defects in the radial spokes and central pairs of microtubules in motile cilia that has material basis in homozygous mutation in the NME5 gene on chromosome 5q31. Situs abnormalities have not been reported.
Identifier: DOID:0070761
Synonyms: CILD48; primary ciliary dyskinesia-48 without situs inversus
Parent terms: is a autosomal recessive disease; is a primary ciliary dyskinesia
Evidence codes: IEA electronic annotation

Associated genes (1):
- R05G6.5 (Uroporphyrinogen-III synthase): implicated via orthology, IEA based on NME5 (Hsa)
